Organism: Mus musculus
Source: miEAA, GO Annotations indirect mature

microRNAs (5):
mmu-miR-181a-5p, mmu-miR-190a-5p, mmu-miR-425-5p, mmu-miR-758-3p, mmu-miR-9-5p

microRNA set: hedgehog receptor activity (GO:0008158)
